Organism: Schizosaccharomyces pombe
Source: Gene Ontology annotations
Aspect: molecular function
Evidence codes: IEA electronic annotation

Genes annotated directly (1):
- dph5: enables, IEA

GO term: diphthine synthase activity
Catalysis of the reaction: 2-[(3S)-amino-3-carboxypropyl]-L-histidyl-[translation elongation factor 2] + 3 S-adenosyl-L-methionine = diphthine-[translation elongation factor 2] + 3 H+ + 3 S-adenosyl-L-homocysteine.
Identifier: GO:0004164
Parent terms: is a protein methyltransferase activity; is a S-adenosylmethionine-dependent methyltransferase activity
